Set: GOBP_REGULATION_OF_POLYAMINE_TRANSMEMBRANE_TRANSPORT
Species: Mus musculus
Database: MSigDB 2026.2.Mm, GO biological process
Description: regulation of polyamine transmembrane transport
Exact source: GO:1902267

Members (5):
- Azin1 (antizyme inhibitor 1)
- Azin2 (antizyme inhibitor 2)
- Oaz1 (ornithine decarboxylase antizyme 1)
- Oaz2 (ornithine decarboxylase antizyme 2)
- Oaz3 (ornithine decarboxylase antizyme 3)
